Efr3a
Mus musculus, miEAA, miRTarBase mature

microRNAs (3):
- mmu-miR-677-5p
- mmu-miR-15a-5p
- mmu-miR-425-5p
